FOXH1 (forkhead box H1)
Homo sapiens, ChIP-Atlas target genes

Method: ChIP-seq peaks within 1 kb of the transcription start site, averaged over public experiments; at most 1,000 genes are listed

Genes ranked by mean peak score (1000):
CCDC92 PMEPA1 NSUN6 SNX18 NODAL EYA3 CALD1 EIF2B2 FGF8 UROD HECTD3 FOSL2 NPFFR2 CAV1 CER1 ACSS3 MIXL1 ALDH3A2 SPATA3 GLRA3 TBX22 GPR183 DST LOC107986453 NEDD4L
ZSWIM4 PTPRD MYOM1 TTF1 SLC7A5 MECOM CYB561 MRI1 MANEA SPATA18 AFF1 STOML2 RUBCN FYTTD1 ITM2C NDRG2 ARHGEF40 NKAIN2 PTPN18 CORO2B TMEM18 SPRY2 EPSTI1 PPP1R16B GADD45B
RABGAP1 ATL2 SCAPER LRRC4 SMAD1 DNAH9 SMIM14 ZDHHC22 SDE2 GPR37 USP53 PPP2R1B MYT1L BLTP3B SOX6 NCBP2L CDC27 REC8 WBP1L IPMK PPP1R11 PRND RBP5 TTC39B FEM1C
ARHGAP28 LPIN3 TSLIG3A ZNF649 FILIP1L FLVCR2 UBE2O AANAT UBE2Q2 MXI1 SHC1 CKS1B CRIPTO AHCYL1 TARBP2 PPP1R21 MTRNR2L2 ATXN7 AXIN2 WFDC8 TPI1 RASSF5 ZSCAN22 BCL6 PSIP1
SPOP ZNF3 SNW1 MAD2L2 DRAXIN SEMA3E KLF17 HNRNPA2B1 CBX3 LGR4 GTF3C1 BEND4 BZW1 DMRTA1 ANGPT2 RNF103 CEMIP2 KLF15 AVPR1B LRRC2 PLA2G3 UQCC2 KMT5C FGF1 SDAD1
REG1B BCAT1 SP5 PRKDC MCM4 DEK MLF1 ELAPOR2 SVIL ADD3 RGMB TBL1X AMOT MARCHF3 MTRNR2L8 NT5C2 TP53TG5 PRR15 SCP2D1 DUT ME2 VARS2 KIFC3 ADIPOQ ANKFY1
MYDGF CTF1 ZSCAN25 PDE4B NKAIN1 CACHD1 NAB2 SMARCA2 STOX2 SLC25A37 GFRA4 TRPM3 ZNF786 CASP9 LRP4 OVOL2 EIF4G1 RIMOC1 CDHR3 RUNX1T1 UGT2A3 DUSP1 GGNBP2 TMCC3 LEFTY1
PRDM1 ELF3 PRIMA1 PIP4K2A PCMT1 ZNF202 SOCS2 SETBP1 PATL1 HEY2 BATF ASIC2 TBPL1 HIF3A CFAP263 TTC9 PEA15 SLC6A2 FAM13C PICALM CDH12 PKP4 RBFOX3 CA5B ODAD1
PBX2 GINS3 FGD3 DENND2B ACCS SRSF6 MACIR PTPN14 UBR5 RGPD8 RGPD5 OXTR LINC01638 BRD2 RGPD6 FAM107B DCANP1 RCBTB1 CD86 SLC24A2 NANOG DPH6 ADGRF2P ACTC1 PDE1B
ZNF383 CYP51A1 OPA3 ATAD1 BDNF KLHL4 ZCCHC12 ARID4A GPM6B PPARGC1A NWD2 ARHGAP22 ACSM4 SRXN1 EIF4A1 RFPL2 YWHAZ FMN1 MTMR4 FAT4 EXOC7 IRF8 SIAH2 ACOX2 EPHA4
SLC39A10 CCDC8 AK4 FHL1 NEDD4 FABP5 RAD51B MB21D2 SEMA5B DHX9 ELAVL2 DCBLD2 ADAR SLC1A1 PSD3 NDRG1 GPN3 FAM216A NUDT5 CDC123 TFAM APOBEC3D CA14 ZNF790 ZNF345
PALS2 GAL3ST2 ZNF860 OSBPL10 MZT2A RIOK3 MYLK4 UBE2D2 RALYL GSTM2 CDA MIEF1 CCN2 TMEM240 MATN3 TUBA1C STAT2 HLCS MAPRE1 ZNF324 SORBS2 NUP210L ATR DAOA RAB40A
OBI1 MSH5 SLITRK2 KCNF1 CDON FGD4 PAM EED CTSV SH3TC2 HSPA12A ENO4 ACSL1 SPATA13 IGFBP3 RBM46 FNDC3A LRRC34 SRSF5 ZP2 GPR173 HOMER3 TLE2 TP53INP1 NET1
ZNF622 CALM2 ATAD5 MRM3 GLOD4 RGSL1 SUV39H1 FBXO40 CFAP47 ROR2 GDF3 CYP26A1 SAR1A DCBLD1 LGALS14 GLIPR1L1 TMEM97 PRELID2 TULP3 MTRNR2L6 IL20 ROCK1 MTRNR2L10 RFTN1 SGIP1
NEXN GEMIN7 GSC ARID5B WHRN FSCN3 CDIN1 XKR5 ASAP3 FGF13 POLR3B ARID3B TMED2 SLC35E1 KLF7 BOD1 MRPL2 KLC4 ZNF184 CTNNA3 ETV5 PIM2 MBD4 IFT122 MFAP3L
PTDSS1 MTERF3 ZNF746 RITA1 POGLUT3 DDX54 PHF3 STX5 PCDH15 ANXA11 ALG8 TMEM243 ACOX3 CARS2 ANP32E ABLIM1 WARS2 AASDH EXT1 C5AR2 ATP11B SLC34A2 H2AC19 H2AC18 BLMH
STK25 KLHL13 CPVL ZNF791 ZNF490 GNG2 DGKD IREB2 IRAG1 SSNA1 ANAPC2 SCNN1A ATG2A PKHD1L1 GAREM1 RC3H2 CEP63 ANAPC13 GPR148 MIA2 GLT1D1 TIGD1 RELCH PIGN MYO7A
MAST4 EIF4E2 ING1 BAMBI PLEKHM2 TNK2 MRTO4 EMC1 SDR16C5 PRRX1 DOCK4 NRP2 RIMBP2 OXSM NGLY1 SAXO6 MTMR14 GABRA6 NTMT2 IL18R1 RIPPLY1 MARK2 TMEM218 SGO1 FOXJ1
ZNF608 FLCN BDH1 VWF SNX12 TLE4 SETD5 PTP4A1 FAF1 PTGER2 CHD1L PDGFRL MTNR1A LAPTM5 JHY ZNF197 TLE3 AGAP1 JADE1 PRPSAP1 OSBPL8 DCUN1D1 ANKRD1 SKIL KCNRG
SLFN12 ZNF484 NHLRC1 GGT1 NAALAD2 CYTH2 TNFRSF8 LARS1 CR1 CHST15 CCR6 CALB1 ELF1 FAM110B PSD2 PGC RAI1 PARL IL15RA IDH1 FBP1 ALPK3 ELMO2 CCDC174 AP4E1
RTN1 CRYM TMEM222 SPAG7 HRH1 HPR GUK1 ADSS2 SPACA6 METTL14 APOBEC3G ZNF780A PLEKHO1 LDLRAD4 DSCAML1 RDH13 TRIM34 PDE4D CENPM KDM5A CCDC77 TENM2 TCAIM AIFM2 TPM1
PDPN TMEM114 IL21R HYLS1 GNB5 SEMA3D NBEA DMTN TRIAP1 DNAJC2 PHC2 GLI2 AJAP1 FAM124A TMED8 CHMP7 PSMD3 OIP5 NUSAP1 CLIP1 ZNF614 SH3D19 WBP2 TCAF1 RPL32
MCF2 CLEC12B CDYL2 SYCP2 FAM217B KRTAP13-1 DCLRE1C KCNK15 MPZL2 STPG3 SRC NOCT C1QTNF6 TIMM44 PCGF1 B4GALT1 TRMT112 PRDX5 MPHOSPH8 EYA1 NOD2 RFK CEP295 TMPRSS4 PSORS1C1
OCIAD2 NPAT ATM PIK3C2A FABP7 MEX3B L3MBTL4 ENPP2 BCAS1 KIT AEN TXLNB KIAA1671 CBLB ZNF74 ZNF233 GPR39 DDX19B AARS1 STMN1 CHST4 DENND5B APOL3 TMEM9 ANKHD1-EIF4EBP3
ANKHD1 ZNF335 MYL4 DDRGK1 PCDH1 CCNE2 ASF1A HOXC10 APPL2 GREB1 AKR1C3 WDHD1 SOCS4 GTF3C2 TIAM1 RTN4 MEIS1 ZC3H12B VGLL3 USP25 PAX6 SLCO5A1 KANSL1 ZSWIM7 TTC19
MSRB2 LIMCH1 KLHL15 ESR2 CAVIN3 PSENEN NOC4L MAN2A2 DDX51 RGS16 MYO16 AFG3L2 ZNF763 SRBD1 MTRNR2L9 KCNT2 XYLB TP53BP1 RBM15 SMARCD3 SERPINA11 L1TD1 PPME1 C2CD3 HNRNPD
APOBEC3F ACKR3 CEP164 PDZK1 FRMD6 FADS6 CELF2 WRN TNFRSF19 PURG CLN5 SYCP2L ZNF587B IFNGR1 ETV1 GCH1 ST7 SLC37A4 PTEN SYNJ2 PRSS1 VPS37D RFPL3 GJA4 EPHX1
CTDSP1 ZNF609 MAP3K13 CGAS TNPO1 TAGAP YAP1 SH3GL3 SCGB1D2 RASGRP3 ANKRD63 ALPK2 XKR8 OGFOD1 NUDT21 RGS5 FRMPD2 DAGLB CNGA4 SS18 BAG2 PMS1 ORMDL1 XKR7 SLC45A4
TNC TCF7 PRSS2 ZNF439 ETFDH C4orf46 AMBN TRMO HSD17B4 DPP4 BTF3 BMPR1B SLC12A4 PCARE SRRT SERTM1 ZNF224 PAMR1 NFIA KRTAP4-9 KDM4C ARHGEF7 A1CF WDFY1 STMP1
SLC7A13 VOPP1 TMEM106B PDE6G NUP153 NRM CILP2 ARNT ANGPT1 USP10 TAF10 GDF5 WBP1 PFKM MINPP1 CTSC SPHKAP PHOX2B LPAR5 CHURC1-FNTB CHURC1 VAC14 TAGLN2 SULT2A1 RAD21
MAP2K6 CNKSR3 CENPV ZNG1E ZNG1C IFITM3 KATNIP BCAR3 RBMXL1 OTUD4 KYAT3 SNX5 MGME1 UEVLD TTC23 LRRC28 IL17RD CEP72 SH3KBP1 DORIP1 COXFA4L2 COMMD2 CCDC71L AKAP19 UGT2B7
TMEM183A TMEM126B SMIM28 RIPOR2 MTUS1 DLG2 CPNE4 TPRG1 RRP8 ILK KLF8 FYB2 DNAAF2 SPATC1L OR5P3 GABRG2 DCTN1 CNTNAP4 CCR8 UBA1 TMEM263 TCERG1 RFFL DDX31 CFAP92
SF3A3 KCNMB2 GSTO1 ADIPOR1 ZNF423 SRI SMAD7 SEMA6D ERBB2 RTBDN RNASE9 FREM1 APOC1 COL5A3 SLC46A3 SLC25A21 SAR1B MAML3 KIAA1958 HOXD3 HSDL2-AS1 SV2B JPT2 HRH2 HECTD1
COMMD7 ENO3 RNF13 NAA30 GNAI1 EMC8 ABCB11 PLAAT5 LYZL6 IFT140 CRAMP1 MEF2C CALCR WT1 LEMD2 RGPD2 RGPD1 LYPD6B KIFBP GMEB1 AKTIP SH3BGR GRSF1 FBXW12 DUSP10
ADA2 ZNF438 TBXAS1 BBS5 ZNF850 ZNF101 VDAC1 SLC30A3 KCNJ16 FGA DNAJC5G ZNF701 ITM2A ERCC6L2 BEX4 BBC3 ARHGEF18 ZFP69B NTRK2 IWS1 ERAP2 COPB2 ADAM10 TOMM5 PREX2
USPL1 UBE2B SLC5A1 RXRG RGS7 RARS2 ORC3 HMGB1 CDKL3 APC WDR62 THAP8 NRXN2 GSTA4 ARMC1 SFXN1 FAM110C ZNF638 SSU72 SREK1 KLHL6 ICE2 FXN CD83 ZFP36L1
RASGRF1 LOC644090 FZD4 COPS8 AMOTL2 ZNF585A YKT6 STAP1 SLC27A6 PRAF2 PLS1 MIS18BP1 INO80 SMYD3 SLC7A6 RNF32 LASP1 KIAA1586 CYTH1 TTC13 RAPH1 PTGIS JMJD1C HNF4A BMP2K
ST6GAL2 SPC25 SACS PIKFYVE PDIA2 ID1 CTSH CTBP2 CCDC83 TLR4 THNSL1 PTGS2 PKDCC LGR5 KCTD16 H2BC21 CCNA2 CC2D2A TRIM65 SLC2A4 LRRC20 KIAA1614 DYNC2H1 SLC7A3 SLC39A4
SLC38A2 FAM117B CRHR2 SLC25A24 FGFBP3 ANKRD28 TMX2 SPARC RNF125 MPP4 MED19 LIPG HNMT LIAT1 POLR2G CORO1C CHRNA7 ARID2 ZBTB20 TPK1 TDRKH MAGI3 ITGAV SYT16 NT5DC3
GPC4 VEPH1 SNX14 GRHL3 ANXA2R ADH5 SPTB SERPINB6 SEMA3C INMT BRD7 ZBTB38 TPD52L2 RTRAF MNAT1 GBP4 ESRRG DDX11 CLDN18 ADAMTS3 SPRYD7 SLC38A8 SKOR2 SEPTIN9 SEC31A
